# DICER1 syndrome

Organism: Homo sapiens
Source: GenCC gene-disease validity submissions

Genes (1):
- DICER1 (dicer 1, ribonuclease III): supportive (autosomal dominant, Orphanet) PMID:21266384 PMID:24761742

Identifier: MONDO:0017288
